Organism: Rattus norvegicus
Source: Gene Ontology annotations
Aspect: molecular function
Evidence codes: IBA biological aspect of ancestor; IDA direct assay; IEA electronic annotation; IPI physical interaction; ISO sequence orthology; ISS sequence or structural similarity

Genes annotated directly (21):
- Asxl3 (ASXL transcriptional regulator 3): enables, IBA
- Esr2 (estrogen receptor 2): enables, IPI with Pparg PMID:20689342
- Ikbkg (inhibitor of nuclear factor kappa B kinase regulatory subunit gamma): enables, IPI with Pparg PMID:18828195
- Dut (deoxyuridine triphosphatase): enables, IPI with Ppara PMID:8910358
- Tacc1 (transforming, acidic coiled-coil containing protein 1): enables, ISO
- Nr0b2 (nuclear receptor subfamily 0, group B, member 2): enables, IPI with RGD:732638 PMID:9003453
- Ppargc1a (PPARG coactivator 1 alpha): enables, IPI with Ppara PMID:22464285
- Ep300 (EP300 lysine acetyltransferase): enables, IDA PMID:12095700
- Med1 (mediator complex subunit 1): enables, IPI with Pparg PMID:10037764; IEA; ISO
- Ncoa6 (nuclear receptor coactivator 6): enables, IPI with RGD:732638 PMID:12189208
- Ncor1 (nuclear receptor co-repressor 1): enables, IPI with Ppara PMID:15870285
- Crebbp (CREB binding lysine acetyltransferase): enables, IDA PMID:12095700
- Nfatc4 (nuclear factor of activated T-cells 4): enables, IPI with Pparg PMID:18600431; IPI with Ppara PMID:22198280
- Mdm2 (MDM2 proto-oncogene): enables, IPI with Ppara PMID:19103650
- Asxl2 (ASXL transcriptional regulator 2): enables, IBA; IEA; ISO
- Rpl11 (ribosomal protein L11): enables, IPI with Ppara PMID:16280383
- Hmga1 (high mobility group AT-hook 1): enables, ISS; ISO
- Ncoa3 (nuclear receptor coactivator 3): enables, IPI with Ppara PMID:20132223
- Asxl1 (ASXL transcriptional regulator 1): enables, IBA; ISO
- Lpin1 (lipin 1): enables, ISO
- Prmt2 (protein arginine methyltransferase 2): enables, ISO

GO term: peroxisome proliferator activated receptor binding
Binding to a peroxisome proliferator activated receptor, alpha, beta or gamma.
Identifier: GO:0042975
Synonyms: PPAR binding
Parent terms: is a signaling receptor binding
